GO term: EKC/KEOPS complex
Species: Saccharomyces cerevisiae S288C
Database: Gene Ontology annotations
Description: A protein complex involved in t6A tRNA modification. For example, in Saccharomyces cerevisiae the complex contains Bud32p, Kae1p, Gon7p, Cgi121p, and Pcc1p.
Identifier: GO:0000408
Synonyms: endopeptidase-like kinase chromatin-associated protein complex; KEOPS/EKC complex; kinase, putative endopeptidase and other proteins of small size protein complex
Parent terms: is a transferase complex
Aspect: cellular component
Evidence codes: IBA biological aspect of ancestor; IDA direct assay; IEA electronic annotation; IPI physical interaction

Genes annotated directly (5):
- KAE1 (tRNA N6-adenosine threonylcarbamoyltransferase): part of, IDA PMID:16564010; IDA PMID:16874308; IPI PMID:16874308; IEA; 1 more
- CGI121 (Cgi121p): part of, IDA PMID:16564010; IDA PMID:16874308; IPI PMID:16874308; IBA
- GON7 (chromatin DNA-binding EKC/KEOPS complex subunit GON7): part of, IDA PMID:16564010; IDA PMID:16874308; IPI PMID:16874308
- PCC1 (chromatin DNA-binding EKC/KEOPS complex subunit PCC1): part of, IDA PMID:16874308; IPI PMID:16874308; IBA
- BUD32 (serine/threonine protein kinase BUD32): part of, IDA PMID:16564010; IDA PMID:16874308; IPI PMID:16874308; IBA
